# inner ear receptor cell differentiation (GO:0060113)

Organism: Danio rerio
Source: FishEnrichr library GO Biological Process GeneRIF Predicted zscore
Set type: genes predicted for the term from their co-expression with genes already linked to it

Genes (91):
ajuba, amotl2a, and1, and2, arxa, ascl1a, boc, cav3, cdh2, cdkn1ca, cdon, col18a1a, col2a1b, col4a5, col4a6, crabp2a, dag1, dbx1b, disp1, dla, dld, dlx1a, dlx5a, ednraa, epha4a,
fabp7a, fbn3, fgf3, fgf8a, fgfr1a, fgfr2, fgfr3, fras1, frem1b, fzd2, fzd7a, gbx2, gja1b, gli2a, gli2b, gpc4, her2, hes1, hey1, hmcn2, hoxd4a, hsp90aa1.1, id1, igf2bp1, inhbb,
isl2a, itga8, jam3b, kremen1, lbr, mdka, meis1b, meox1, mmp15b, myf5, neurog1, nog1, notch3, nr2f1a, nr2f2, ntn1b, pard6gb, pbx4, pcdh18b, pdgfra, plod1a, ret, s1pr1, selenoh, selenon,
sfrp2, slc1a2b, smad1, smo, sox11a, sox2, sox5, sox9a, sp9, sulf1, tfap2a, unc45b, vap, wif1, wnt5b, yap1
